Organism: Homo sapiens
Source: Harmonizome dataset DisGeNET Gene-Disease Associations
Set type: disease
Association: gene-disease associations curated from genetic association studies
Measurement: genetic association by data aggregation from genome-wide association and other genetic association studies

Genes (77):
- TGFB1 (transforming growth factor beta 1)
- TTC7A (tetratricopeptide repeat domain 7A)
- GPC4 (glypican 4)
- ARVCF (ARVCF delta catenin family member)
- TP63 (tumor protein p63)
- KMT2D (lysine methyltransferase 2D)
- WASHC5 (WASH complex subunit 5)
- ACTA2 (actin alpha 2, smooth muscle)
- UBE3B (ubiquitin protein ligase E3B)
- KAT6A (lysine acetyltransferase 6A)
- MYLK (myosin light chain kinase)
- RAD21 (RAD21 cohesin complex component)
- MYRF (myelin regulatory factor)
- RREB1 (ras responsive element binding protein 1)
- HDAC8 (histone deacetylase 8)
- LRP2 (LDL receptor related protein 2)
- CCDC22 (CCC complex scaffolding subunit CCDC22)
- CHST14 (carbohydrate sulfotransferase 14)
- YES1 (YES proto-oncogene 1, Src family tyrosine kinase)
- ACTG2 (actin gamma 2, smooth muscle)
- ZFPM2 (zinc finger protein, FOG family member 2)
- MED12 (mediator complex subunit 12)
- DHCR24 (24-dehydrocholesterol reductase)
- HIRA (histone cell cycle regulator)
- FLI1 (Fli-1 proto-oncogene, ETS transcription factor)
- KMT2A (lysine methyltransferase 2A)
- EYA1 (EYA transcriptional coactivator and phosphatase 1)
- FGFR2 (fibroblast growth factor receptor 2)
- SMC1A (structural maintenance of chromosomes 1A)
- LMOD1 (leiomodin 1)
- SIX1 (SIX homeobox 1)
- PORCN (porcupine O-acyltransferase)
- CLMP (CXADR like cell adhesion molecule)
- KIF7 (kinesin family member 7)
- LBR (lamin B receptor)
- PIGN (phosphatidylinositol glycan anchor biosynthesis class N)
- MKS1 (MKS transition zone complex subunit 1)
- PIGQ (phosphatidylinositol glycan anchor biosynthesis class Q)
- TICRR (TOPBP1 interacting checkpoint and replication regulator)
- NOTCH2 (notch receptor 2)
- CHRM3 (cholinergic receptor muscarinic 3)
- GATA6 (GATA binding protein 6)
- COMT (catechol-O-methyltransferase)
- FLNA (filamin A)
- SMC3 (structural maintenance of chromosomes 3)
- UFD1 (ubiquitin recognition factor in ER associated degradation 1)
- SETD5 (SET domain containing 5)
- RARB (retinoic acid receptor beta)
- NIPBL (NIPBL cohesin loading factor)
- AMER1 (APC membrane recruitment protein 1)
- MYH11 (myosin heavy chain 11)
- ASXL1 (ASXL transcriptional regulator 1)
- BCOR (BCL6 corepressor)
- HMGA2 (high mobility group AT-hook 2)
- DHCR7 (7-dehydrocholesterol reductase)
- FBN2 (fibrillin 2)
- CENPF (centromere protein F)
- HDAC3 (histone deacetylase 3)
- LEMD3 (LEM domain containing 3)
- ISL1 (ISL LIM homeobox 1)
- RFX6 (regulatory factor X6)
- SEC24C (SEC24 homolog C, COPII component)
- GPC3 (glypican 3)
- KDM6A (lysine demethylase 6A)
- TBX1 (T-box transcription factor 1)
- JMJD1C (jumonji domain containing 1C)
- SALL4 (spalt like transcription factor 4)
- HNRNPU (heterogeneous nuclear ribonucleoprotein U)
- GP1BB (glycoprotein Ib platelet subunit beta)
- NPHP3 (nephrocystin 3)
- SMO (smoothened, frizzled class receptor)
- TEF (TEF transcription factor, PAR bZIP family member)
- KLHL7 (kelch like family member 7)
- ARID1B (AT-rich interaction domain 1B)
- FOXF1 (forkhead box F1)
- CFC1 (cryptic, EGF-CFC family member 1)
- MMP21 (matrix metallopeptidase 21)

Gene list: Congenital Malrotation Of Intestine
Link: https://www.disgenet.org/browser/0/1/0/C0221210
